Organism: Mus musculus
Source: MSigDB 2026.2.Mm, Mammalian Phenotype Ontology

Members (52):
Aimp1 Ankrd1 Anxa1 B4galt1 Ccl2 Ccm2l Cd44 Cdkn1b Clic4 Cpb2 Cxcr2 Ddr2 Dst Dysf Egr1 Esr2 Fgf2 Hspb1 Ier3 Il22 Il6 Krt6a Lepr Lgals7 Lum
Lypd3 Mmp13 Mmp3 Mmp9 Mxra7 Ncoa6 Nos2 Npl Penk Pgf Ppara Ppard Ppm1a Prkch Prss8 Rac2 Sdc1 Sdc2 Sdc4 Skp2 Slpi Sorbs3 Sparc Spp1 Tgfbi
Tlr3 Trp53

Gene list: MP_DELAYED_WOUND_HEALING
longer time requirement for the ability to self-repair and close wounds than normal
Exact source: MP:0002908
